GO term: protein kinase complex
Species: Rattus norvegicus
Database: Gene Ontology annotations
Description: A protein complex which is capable of protein kinase activity.
Identifier: GO:1902911
Parent terms: is a transferase complex, transferring phosphorus-containing groups
Child terms with annotated genes: insulin receptor complex (6); nucleotide-activated protein kinase complex (11); Las1 complex (1); serine/threonine protein kinase complex (134)
Aspect: cellular component
Evidence codes: ISO sequence orthology

Genes annotated directly (3):
- Igf1r (insulin-like growth factor 1 receptor): part of, ISO
- Map3k5 (mitogen-activated protein kinase kinase kinase 5): part of, ISO
- Nek10 (NIMA-related kinase 10): part of, ISO

Further genes annotated to more specific terms (146):
- Prkag1 (protein kinase AMP-activated non-catalytic subunit gamma 1)
- Stradb (STE20 related adaptor beta)
- Ikbkb (inhibitor of nuclear factor kappa B kinase subunit beta)
- Prkdc (protein kinase, DNA-activated, catalytic subunit)
- Tab1 (TGF-beta activated kinase 1/MAP3K7 binding protein 1)
- Ccnd1 (cyclin D1)
- Med12 (mediator complex subunit 12)
- Cdk5 (cyclin-dependent kinase 5)
- Rb1 (RB transcriptional corepressor 1)
- Pard3 (par-3 family cell polarity regulator)
- Cdk7 (cyclin-dependent kinase 7)
- Xrcc6 (X-ray repair cross complementing 6)
- Acvr1b (activin A receptor type 1B)
- Prkci (protein kinase C, iota)
- Ccna2 (cyclin A2)
- Snw1 (SNW domain containing 1)
- Acvr1c (activin A receptor type 1C)
- Las1l (LAS1-like, ribosome biogenesis factor)
- Pcna (proliferating cell nuclear antigen)
- Cks1l (CDC28 protein kinase regulatory subunit 1-like)
- Pycard (PYD and CARD domain containing)
- Erc1 (ELKS/RAB6-interacting/CAST family member 1)
- Csnk2a1 (casein kinase 2 alpha 1)
- Cdkn2d (cyclin dependent kinase inhibitor 2D)
- Mnat1 (MNAT1 component of CDK activating kinase)
- Cdk5r2 (cyclin-dependent kinase 5 regulatory subunit 2)
- Ccne2 (cyclin E2)
- Amh (anti-Mullerian hormone)
- Dapk1 (death associated protein kinase 1)
- Prkacb (protein kinase cAMP-activated catalytic subunit beta)
- Cdk8 (cyclin-dependent kinase 8)
- Phkg2 (phosphorylase kinase catalytic subunit gamma 2)
- Ccnjl (cyclin J-like)
- Cdk11bl1 (cyclin-dependent kinase 11B like 1)
- LOC120103497 (general transcription factor IIH subunit 5-like)
- Chuk (component of inhibitor of nuclear factor kappa B kinase complex)
- Gtf2f2 (general transcription factor IIF subunit 2)
- Kras (KRAS proto-oncogene, GTPase)
- Prkag2 (protein kinase AMP-activated non-catalytic subunit gamma 2)
- Prkag3 (protein kinase AMP-activated non-catalytic subunit gamma 3)
- Brd4 (bromodomain containing 4)
- Smcr8 (SMCR8-C9orf72 complex subunit)
- Phka1 (phosphorylase kinase regulatory subunit alpha 1)
- Atg101 (autophagy related 101)
- Akap14 (A-kinase anchoring protein 14)
- Uvrag (UV radiation resistance associated)
- Ikbkg (inhibitor of nuclear factor kappa B kinase regulatory subunit gamma)
- Ulk1 (unc-51 like autophagy activating kinase 1)
- Gtf2h2 (general transcription factor IIH subunit 2)
- Ccnl1 (cyclin L1)
- Cks2l1 (CDC28 protein kinase regulatory subunit 2 like 1)
- Ccng1 (cyclin G1)
- Tgfb3 (transforming growth factor, beta 3)
- Smg8 (SMG8 nonsense mediated mRNA decay factor)
- Cdk17 (cyclin-dependent kinase 17)
- Phkg1 (phosphorylase kinase catalytic subunit gamma 1)
- Dbf4 (DBF4-CDC7 kinase regulatory subunit)
- Ccno (cyclin O)
- Cdk15 (cyclin-dependent kinase 15)
- Cdk12 (cyclin-dependent kinase 12)
- Ccnb1 (cyclin B1)
- Prkaa1 (protein kinase AMP-activated catalytic subunit alpha 1)
- Prkab1 (protein kinase AMP-activated non-catalytic subunit beta 1)
- LOC120102505 (cyclin-dependent kinases regulatory subunit 2-like)
- C9orf72 (C9orf72, member of C9orf72-SMCR8 complex)
- Cdc7 (cell division cycle 7)
- Ccnh (cyclin H)
- Acvr1 (activin A receptor type 1)
- Cnppd1 (cyclin Pas1/PHO80 domain containing 1)
- Raf1 (Raf-1 proto-oncogene, serine/threonine kinase)
- Smg1 (SMG1, nonsense mediated mRNA decay associated PI3K related kinase)
- Cdk16 (cyclin-dependent kinase 16)
- Sorbs1 (sorbin and SH3 domain containing 1)
- Ccnk (cyclin K)
- Ccnf (cyclin F)
- Ccne1 (cyclin E1)
- Rb1cc1 (RB1-inducible coiled-coil 1)
- Trim40 (tripartite motif-containing 40)
- Cdk6 (cyclin-dependent kinase 6)
- Prkaa2 (protein kinase AMP-activated catalytic subunit alpha 2)
- Ccni (cyclin I)
- Ccnl2 (cyclin L2)
- Ccny (cyclin Y)
- Atg13 (autophagy related 13)
- Ins2 (insulin 2)
- Tab2 (TGF-beta activated kinase 1/MAP3K7 binding protein 2)
- Tbc1d5 (TBC1 domain family, member 5)
- Map3k7 (mitogen activated protein kinase kinase kinase 7)
- Cdk13 (cyclin-dependent kinase 13)
- Sesn2 (sestrin 2)
- Amhr2 (anti-Mullerian hormone receptor type 2)
- Ccnb3 (cyclin B3)
- Zbtb7a (zinc finger and BTB domain containing 7A)
- Cdk18 (cyclin-dependent kinase 18)
- Cdk5r1 (cyclin-dependent kinase 5 regulatory subunit 1)
- Cdk11b (cyclin-dependent kinase 11B)
- Prkar2b (protein kinase cAMP-dependent type II regulatory subunit beta)
- Tgfb1 (transforming growth factor, beta 1)
- Acvr2b (activin A receptor type 2B)
- Ercc3 (ERCC excision repair 3, TFIIH core complex helicase subunit)
- Prkar2a (protein kinase cAMP-dependent type II regulatory subunit alpha)
- Ccnd3 (cyclin D3)
- Insrr (insulin receptor-related receptor)
- Pard6a (par-6 family cell polarity regulator alpha)
- Ccnt1 (cyclin T1)
- Xrcc5 (X-ray repair cross complementing 5)
- Gtf2h4 (general transcription factor 2H subunit 4)
- Tgfbr1 (transforming growth factor, beta receptor 1)
- Prkaca (protein kinase cAMP-activated catalytic subunit alpha)
- Ccnb2 (cyclin B2)
- Ccnc (cyclin C)
- Cdk1 (cyclin-dependent kinase 1)
- Ccna1 (cyclin A1)
- Tab3 (TGF-beta activated kinase 1 (MAP3K7) binding protein 3)
- Ccnd2 (cyclin D2)
- Ccnq (cyclin Q)
- Phka2 (phosphorylase kinase regulatory subunit alpha 2)
- Ccnt2 (cyclin T2)
- Irs1 (insulin receptor substrate 1)
- Cdk19 (cyclin-dependent kinase 19)
- Gtf2h3 (general transcription factor IIH subunit 3)
- Med13 (mediator complex subunit 13)
- Prkar1b (protein kinase cAMP-dependent type I regulatory subunit beta)
- Cdkn1a (cyclin-dependent kinase inhibitor 1A)
- Cdk4 (cyclin-dependent kinase 4)
- Gtf2h1 (general transcription factor IIH subunit 1)
- Gtf2h5 (general transcription factor IIH subunit 5)
- Cdk2 (cyclin dependent kinase 2)
- Phkb (phosphorylase kinase regulatory subunit beta)
- Cdk14 (cyclin-dependent kinase 14)
- Cdk10 (cyclin-dependent kinase 10)
- Prkab2 (protein kinase AMP-activated non-catalytic subunit beta 2)
- AABR07037995.1
- Insr (insulin receptor)
- Csnk2a2 (casein kinase 2 alpha 2)
- Stk11 (serine/threonine kinase 11)
- Acvr2a (activin A receptor type 2A)
- Bccip (BRCA2 and CDKN1A interacting protein)
- Ercc2 (ERCC excision repair 2, TFIIH core complex helicase subunit)
- Prkar1a (protein kinase cAMP-dependent type I regulatory subunit alpha)
- Strada (STE20 related adaptor alpha)
- Smg9 (SMG9 nonsense mediated mRNA decay factor)
- Cab39 (calcium binding protein 39)
- Csnk2b (casein kinase 2 beta)
- Cdk9 (cyclin-dependent kinase 9)
- Tgfbr2 (transforming growth factor, beta receptor 2)
